Organism: Homo sapiens
Source: Harmonizome dataset TargetScan Predicted Conserved microRNA Targets
Set type: microRNA
Association: target gene-microRNA associations predicted using conserved miRNA seed sequences
Measurement: association by computational motif search

Genes (152):
CAAP1, MYCBP, HOXD10, JTB, NRIP1, GCNA, PBX3, BTLA, CMTM6, CSTF3, CPEB3, CENPL, PIP5K1A, DISC1, LFNG, POLB, ENY2, MASP1, QTRT2, CACNA1I, CAMK2D, CREB3, DNAJB6, SMARCA5, ATP2B1,
CBLL1, RBFOX1, MED1, ZC3H18, RAP1A, INSIG1, IRS2, PLXNA4, CBX7, FBXL3, CDK13, IKZF4, DNAJB1, NUP98, HDAC7, HMBOX1, BTBD9, FZD4, NLGN3, SVEP1, SFTPC, MAP3K3, RPRM, ALX3, DNAL4,
NAV1, KCNA7, FAXC, CD83, RHBDL3, IGF1R, REPS2, ETV6, TXLNG, CISD2, ZBTB33, PPP1R10, PEX19, EYA4, CHL1, PTCHD1, IER5L, S100PBP, TNPO2, BACH2, ZFAND5, ATP6V1A, PPM1B, WNT2B, BHLHE41,
PRRC2C, PITHD1, CASK, SOX6, SLC6A6, ZNF521, DCAF11, EIF4EBP2, METTL21A, EXTL3, WRNIP1, RAB11FIP5, KCNN3, ASB7, NSL1, PRKAB2, CHD3, CD248, USP7, TMCC1, FOXK2, CDK14, EIF4E3, LCORL, MICOS10,
WDTC1, SIRPA, ADGRL1, PDE10A, FA2H, PCGF2, PPP3CB, RARG, POGZ, TMEM201, CDH2, TBL1XR1, RAB6A, KDM1B, PRR14L, PDCD4, TTYH2, RORA, HSPB8, PPP2R2C, TAOK2, GSK3B, KDM6B, SSR1, HIVEP2,
ARHGEF17, CREBZF, ZNF641, SLC45A3, ZNF24, PPM1D, BID, TENT5C, BCL2L1, TOR1AIP2, MBTD1, TRAM2, MED13, STK35, ATXN1L, PGAP1, RAB27A, RAB11FIP4, DLG2, AKT2, PURB, WDR82, CACNA1E, SLITRK3, CLYBL,
PAPPA, MR1

Set: hsa-miR-3667-5p
Link: http://www.targetscan.org/cgi-bin/targetscan/vert_70/targetscan.cgi?mirg=hsa-miR-3667-5p
